# NONMMUG012334

Organism: Mus musculus
Source: miEAA, NPInter mature

microRNAs (2):
mmu-miR-143-3p, mmu-miR-136-5p
